Phenotype: abnormal meiotic centromere clustering resulting in centromere-spindle pole body colocalization during prophase
Species: Schizosaccharomyces pombe
Database: PomBase single-locus phenotype annotations
Description: A cellular process phenotype in which centromere clustering is abnormal during one or both meiotic nuclear divisions, such that one or more centromeres is associated with the spindle pole body (SPB) during prophase. Normally, centromeres and SPBs associate after prophase, but not earlier.
Identifier: FYPO:0004989
Synonyms: abnormal centromere clustering during meiosis resulting in centromere-spindle pole body colocalization during prophase; abnormal meiotic centromere clustering resulting in centromere-SPB colocalization during prophase; abnormal meiotic centromere clustering resulting in centromere-spindle pole body colocalisation during prophase; abnormal meiotic centromere clustering resulting in centromere-spindle pole body colocalization during meiotic prophase; centromeres colocalized with SPB during meiosis; centromeres colocalized with spindle pole body during meiosis
Parent terms: is a abnormal meiotic centromere clustering

Genes whose perturbation gives this phenotype (1):
- pat1 (serine/threonine protein kinase Ran1/Pat1): pat1-114 (amino_acid_mutation, Not assayed or wild type, microscopy) PMID:15298676
